Organism: Homo sapiens
Source: Harmonizome dataset GeneRIF Biological Term Annotations
Set type: biological term
Association: gene-biological term associations from literature-supported statements describing functions of genes
Measurement: association by literature curation

Genes (43):
- ACADVL (acyl-CoA dehydrogenase very long chain)
- ACTC1 (actin alpha cardiac muscle 1)
- ANK3 (ankyrin 3)
- APC (APC regulator of Wnt signaling pathway)
- APOC3 (apolipoprotein C3)
- APOE (apolipoprotein E)
- ARVCF (ARVCF delta catenin family member)
- ATM (ATM serine/threonine kinase)
- BLM (BLM RecQ like helicase)
- BRAF (B-Raf proto-oncogene, serine/threonine kinase)
- CBS (cystathionine beta-synthase)
- CENPA (centromere protein A)
- COMT (catechol-O-methyltransferase)
- DRD4 (dopamine receptor D4)
- EGFR (epidermal growth factor receptor)
- FOXM1 (forkhead box M1)
- GJD2 (gap junction protein delta 2)
- GLUL (glutamate-ammonia ligase)
- HLA-DRB1 (major histocompatibility complex, class II, DR beta 1)
- HSD17B7 (hydroxysteroid 17-beta dehydrogenase 7)
- KIF2B (kinesin family member 2B)
- KLHDC8B (kelch domain containing 8B)
- MAD1L1 (mitotic arrest deficient 1 like 1)
- MEN1 (menin 1)
- MMAB (metabolism of cobalamin associated B)
- MSH2 (mutS homolog 2)
- MTHFR (methylenetetrahydrofolate reductase)
- NUMB (NUMB endocytic adaptor protein)
- PLK1 (polo like kinase 1)
- POLE (DNA polymerase epsilon, catalytic subunit)
- POLN (DNA polymerase nu)
- POLQ (DNA polymerase theta)
- RASGRF1 (Ras protein specific guanine nucleotide releasing factor 1)
- RELN (reelin)
- SLC22A4 (solute carrier family 22 member 4)
- SLC6A2 (solute carrier family 6 member 2)
- SLC6A4 (solute carrier family 6 member 4)
- SMC5 (structural maintenance of chromosomes 5)
- SMC6 (structural maintenance of chromosomes 6)
- TGFBR2 (transforming growth factor beta receptor 2)
- TP53 (tumor protein p53)
- UGT1A7 (UDP glucuronosyltransferase family 1 member A7)
- UNC13D (unc-13 homolog D)

Set: errors
